Organism: Mus musculus
Source: Alliance of Genome Resources curated wild-type expression
Aspect: anatomical structure

Genes expressed here (15):
- Lhx2 (LIM homeobox protein 2): (TS20, immunohistochemistry) PMID:22115758
- Lef1 (lymphoid enhancer binding factor 1): (TS20, immunohistochemistry) PMID:22115758
- Tbx18 (T-box18): (TS20, RNA in situ) PMID:11118889
- Dkk4 (dickkopf WNT signaling pathway inhibitor 4): (TS20, RNA in situ) PMID:22115758
- Apcdd1 (adenomatosis polyposis coli down-regulated 1): (TS20, RNA in situ) PMID:22115758
- Dsc2 (desmocollin 2): (TS20, RNA in situ) PMID:9404003
- Jag1 (jagged 1): (TS20, RNA in situ) PMID:9108364
- Dsg2 (desmoglein 2): (TS20, RNA in situ) PMID:9404003
- Wnt10b (WNT family member 10B): (TS20, RNA in situ) PMID:7547479
- Gad1 (glutamate decarboxylase 1): (TS20, RNA in situ) PMID:11178105
- Shh (sonic hedgehog signaling molecule): (TS20, RNA in situ) PMID:11572986
- Adamts20 (ADAM metallopeptidase with thrombospondin type 1 motif 20): (TS20, RNA in situ) PMID:12925592
- Ihh (Indian hedgehog): (TS20, RNA in situ) PMID:8937649
- Tnfrsf19 (tumor necrosis factor receptor superfamily, member 19): (TS20, RNA in situ) PMID:12972005
- Trps1 (transcriptional repressor GATA binding 1): (TS20, immunohistochemistry) PMID:22115758

Structure: vibrissa epithelium
Identifier: EMAPA:17530
Parent terms: is a epithelium; part of vibrissa
